# regulation of exit from mitosis

Organism: Canis lupus familiaris
Source: Gene Ontology annotations
Aspect: biological process
Evidence codes: IBA biological aspect of ancestor; IEA electronic annotation

Any process involved in the progression from anaphase/telophase to G1 that is associated with a conversion from high to low mitotic CDK activity.

Genes annotated directly (3):
- CDC14A (cell division cycle 14A): involved in, IBA
- MAD2L1BP (MAD2L1 binding protein): involved in, IEA
- ZW10 (zw10 kinetochore protein): involved in, IEA

Further genes annotated to more specific terms (3):
- BIRC5 (baculoviral IAP repeat containing 5)
- CDCA5 (cell division cycle associated 5)
- RGCC (regulator of cell cycle)

Identifier: GO:0007096
Parent terms: is a regulation of mitotic cell cycle phase transition
Regulates: regulates exit from mitosis
Child terms with annotated genes: negative regulation of exit from mitosis (1); positive regulation of exit from mitosis (2)
